Organism: Saccharomyces cerevisiae
Source: TFLink, small- and large-scale evidence

Targets (476):
PIG2, OAC1, TY1B-MR2, INP53, YHI9, SUR7, THI72, POC4, TY1A-GR3, GIP3, MET14, HBT1, ADE4, RPS25B, PCA1, IMA2, DIF1, GTT2, ADE5, RCK1, TY1B-PR2, PRX1, ARI1, SPO20, ANB1,
SCD5, SHM2, ATP8, HMF1, OXA1, RPF1, FLR1, SPP2, ADE12, CCC1, LAG1, CCW14, RLM1, SWC3, CCS1, CIT2, DML1, RPL43A, TY2A-DR2, CCW22, FRM2, MSS1, MGA1, APQ12, MSM1,
FMS1, SNO4, RPS13, SPS4, SRL2, SWI1, NAT1, TY1A-DR5, CHS1, SCT1, TIM11, TY1A-DR2, TY1B-JR2, RTS3, OM14, PFF1, UFE1, SEC21, RPA12, HXT11, RPS22A, LEU1, DPH1, DRE2, TY1A-LR2,
HXT2, TY1A-DR1, VMA11, SNU13, GMC2, TY1B-DR6, SPS19, TY1B-MR1, TY1A-ML1, SFG1, CEP3, AAP1, BAT1, RPL11A, YBT1, TY1B-BR, GAT2, OYE3, RPS27B, TY1B-JR1, NQM1, GPD1, PAU4, DCS2, MCH2,
SNQ2, RHO5, SAK1, EFT1, SRP102, RPS29B, NDJ1, GCV3, TY1B-A, PET309, TY1B-GR3, NSG1, RPL26B, MTC7, RPF2, UTP13, CBC2, TDH2, IRA2, TIM17, RPS6A, REA1, STU1, AIM45, SPL2,
GDH3, PHO81, TY1A-DR6, OPY1, TFS1, RPS19A, ERG11, GCR1, RPI1, EXO84, ARE1, GOR1, APP1, CGR1, CPA1, TIM13, RPP1B, VPS53, RPS26A, VAR1, SLT2, ARG4, BUG1, COX9, HFD1,
ARO9, AAH1, EMP65, TY1A-LR4, COX7, TMA17, GAL7, FET4, TY2A-F, CDC39, BDH2, CBS2, GLN1, TY2A-LR1, QCR10, CUE4, NMD5, RHO3, APT1, TY1A-NL1, GCD10, RPL19B, TY1A-OL, MAE1, BUD7,
BPL1, HSP26, ACA1, BRE4, NEM1, GAD1, AFT1, TY2B-DR1, CYC1, KEL2, IMA1, SPO12, MMF1, ATP15, MBA1, ATR1, ATP18, YRF1-3, RPS3, PTP2, PIH1, MRS1, SAF1, MAK16, CWC23,
HAL1, KRE29, HYP2, TY2B-OR1, FSH1, BAT2, UPC2, LCL2, RRT7, CWP2, RPS14B, NDE2, ILV2, ASG7, ADE2, UME6, PGM2, GDB1, EHD3, ROY1, MRS4, RGP1, PRR2, BRP1, PMP2,
NTH1, MTD1, MSN4, HSP12, NRG1, CNA1, PRM4, PHO87, GPI14, LSB6, TSC13, RPB7, SML1, TKL2, RPS21A, SER1, SEC8, VHC1, ATF1, TIR3, GAL3, EXG1, TIR2, BRO1, HIR1,
TCB2, PET494, CUP1-1, GND2, RSM22, RPS14A, GAP1, HSL1, TY2B-LR1, LCB5, RPL41A, ODC2, MSR1, ALD6, AUS1, TY1B-OR, RPL42A, ORC6, MCH4, IOC4, DDR2, SET6, TY1B-DR3, PTC5, TAH18,
RPL16A, TY1A-H, HSP31, ERG8, RPS1B, TOM7, TY1A-GR2, PRM1, CUP1-2, CIR2, DBP7, ATP19, RPS26B, SYM1, MAG2, PRB1, TY1A-DR3, RPL19A, SPO73, GIR2, COX8, TY1B-H, COX2, PMP1, NOG2,
NFU1, NIP7, TY1A-ML2, AFG2, MIR1, SRX1, YHB1, KIN1, PTM1, HAP4, VMA9, GLY1, APE1, RIB7, GSH1, PHM6, SIP5, YCK1, YCF1, RDL1, ATP16, PHO90, TY2A-OR2, QCR9, TDH1,
RPL14B, MNL1, APT2, CRP1, HNT3, PDR5, CYB2, RPS24B, RFU1, CYT2, RPL14A, RMA1, TY1B-PL, ARL3, TY2B-OR2, EKI1, MFM1, NUG1, CDC60, ARG3, UMP1, DXO1, ADY3, TGL1, ALD5,
SNZ1, FCY22, ADE13, HNT1, HAA1, SPS1, NHP6A, IES6, ATO3, LOH1, RPS21B, RPL23A, ATP5, BNA4, FLO9, GAS2, MRX12, SOD2, SOL4, CDC20, PKR1, RPS8B, AHP1, RHO4, PCK1,
THI22, ATP20, STB3, SPT4, ICT1, YRM1, WHI2, NCE102, BUD26, PGS1, NET1, MSC1, ALK2, ALD3, ACF2, SEY1, GPM2, RTC6, TRX1, HUR1, FRE1, TY1A-BL, ADE17, RPL43B, AGP3,
HPT1, FLO11, RPS8A, ADE1, PDH1, DSE1, TDA1, STE14, APL6, COX3, FMP45, GAL2, SSN3, SIP18, SFB2, NPT1, PAU19, SOD1, PFA5, AIM20, SDO1, RPS10B, TY2A-OR1, YPS3, ARG7,
SAY1, FUI1, ARN1, VPS55, UPS2, TY1A-NL2, SIF2, ALT1, TY1B-LR1, MDJ2, TRX2, SMB1, CCW12, EFM1, MCK1, PHO89, RPC10, TY2A-C, RIM21, UTP25, TY2B-GR2, TY2A-GR2, MNT4, COS111, WSC3,
TY1B-OL, GPD2, TOS8, RPS22B, RPL23B, GYL1, AIM17, MSF1, ZTA1, SPG1, UTP6, NCA3, NMD2, ALB1, SOV1, COX6, GCV2, FYV5, GPX2, ACP1, CET1, TTI1, PAU12, AGX1, TY1A-A,
UIP4

Transcription factor: CAD1 (Cad1p)
